Organism: Danio rerio
Source: FishEnrichr library GO Biological Process GeneRIF
Set type: genes linked to the term through PubMed papers that mention both

Genes (9):
mmp2, ak2, ptenb, atp5if1a, mmp9, cyp2aa9, fam49a, LOC110438496, ndrg1b

Set: hematopoietic stem cell homeostasis (GO:0061484)
